GO term: mitotic cell cycle
Species: Candida parapsilosis CDC317
Database: Gene Ontology annotations
Description: Progression through the phases of the mitotic cell cycle, the most common eukaryotic cell cycle, which canonically comprises four successive phases called G1, S, G2, and M and includes replication of the genome and the subsequent segregation of chromosomes into daughter cells. In some variant cell cycles nuclear replication or nuclear division may not be followed by cell division, or G1 and G2 phases may be absent.
Identifier: GO:0000278
Parent terms: is a cell cycle
Child terms with annotated genes: mitotic cell cycle process (105)
Aspect: biological process
Evidence codes: IEA electronic annotation

Genes annotated directly: acts upstream of or within, IEA (4):
DAD2, DUO1, MTW1, YCS4

Further genes annotated to more specific terms (105):
ACC1, AFL1, ARP3, BMH1, BNI1, BRN1, BUB1, CAC2, CDC14, CDC23, CDC28, CDC45, CDC5, CDC54, CDC6, CDC7, CDH1, CLB2, CMD1, COF1, CPAR2_100170, CPAR2_102310, CPAR2_107070, CPAR2_107540, CPAR2_201070,
CPAR2_201100, CPAR2_201680, CPAR2_202320, CPAR2_204760, CPAR2_206520, CPAR2_206860, CPAR2_206890, CPAR2_208640, CPAR2_212980, CPAR2_400520, CPAR2_402350, CPAR2_405610, CPAR2_407680, CPAR2_500790, CPAR2_600670, CPAR2_603660, CPAR2_702230, CPAR2_703140, CPAR2_801150, CPAR2_803250, CPAR2_805460, CPAR2_805780, CPAR2_806430, CPAR2_807480, DBF2,
DDC1, DNA2, DPB2, FAS2, FKS1, GCN1, GCN2, GIN4, GLE2, HHT2, HHT21, HTA2, IPL1, KIN2, MCD1, MCM6, MEC1, MLC1, MRE11, MYO1, MYO2, MYO5, NUF2, ORC1, PIF1,
POL1, POL2, POL3, POL30, PRI2, PSF1, PSF2, PSF3, RAD50, RAD51, RAD53, RFA1, RFC2, RGD1, RPN10, RVS161, SCP1, SEP7, SKP1, SMT3, SWI6, TEL1, TOP2, TPM2, TUB1,
TUB2, TUB4, VPS4, WAL1, YPT31
